Organism: Staphylococcus aureus USA300
Source: iModulonDB, dataset staph_precise165
Method: independent component analysis of an RNA expression compendium
Expression variance explained: 0.97%

Member genes:
- narK (USA300HOU_RS12915): MFS transporter [Inorganic ion transport and metabolism]
- nreC (USA300HOU_RS12930): DNA-binding response regulator [Signal transduction mechanisms]
- nreB (USA300HOU_RS12935): sensor histidine kinase [Signal transduction mechanisms]
- nreA (USA300HOU_RS12940): GAF domain-containing protein [Function unknown]
- narI (USA300HOU_RS12945): nitrate reductase subunit gamma [Energy production and conversion]
- narJ (USA300HOU_RS12950): nitrate reductase molybdenum cofactor assembly chaperone [Energy production and conversion]
- narH (USA300HOU_RS12955): nitrate reductase subunit beta [Energy production and conversion]
- narG (USA300HOU_RS12960): nitrate reductase subunit alpha [Energy production and conversion]
- nasF (USA300HOU_RS12965): uroporphyrinogen-III C-methyltransferase [Coenzyme transport and metabolism]
- nirD (USA300HOU_RS12970): nitrite reductase NAD(P)H small subunit [Energy production and conversion]
- nirB (USA300HOU_RS12975): nitrite reductase large subunit [Energy production and conversion]
- cbiX (USA300HOU_RS12980): cobalamin biosynthesis protein CbiX [Coenzyme transport and metabolism]

iModulon: NreC iModulon
Regulator: NreC
Function: Misc. Metabolism
Category: regulatory
Overlap with the known regulon: precision 100%, recall 100%
